GO term: ear morphogenesis
Species: Macaca mulatta
Database: Gene Ontology annotations
Description: The process in which the anatomical structures of the ear are generated and organized. The ear is the sense organ in vertebrates that is specialized for the detection of sound, and the maintenance of balance. Includes the outer ear and middle ear, which collect and transmit sound waves; and the inner ear, which contains the organs of balance and (except in fish) hearing. Also includes the pinna, the visible part of the outer ear, present in some mammals.
Identifier: GO:0042471
Synonyms: hearing organ morphogenesis
Parent terms: is a embryonic organ morphogenesis; is a sensory organ morphogenesis; part of ear development
Child terms with annotated genes: inner ear morphogenesis (29); outer ear morphogenesis (2); middle ear morphogenesis (4)
Aspect: biological process
Evidence codes: IEA electronic annotation

Genes annotated directly (1):
- NIPBL (NIPBL cohesin loading factor): involved in, IEA

Further genes annotated to more specific terms (34):
ATP6V1B1 ATP8A2 CHD7 CLRN2 EDNRA EPHB2 EYA1 GSC HOXA1 HPN KCNQ1 LRIG1 MYO3B MYO6 NECTIN1 NECTIN3 NEUROG1 NOG OSR1 OTOP1 PLS1 POU3F4 SOBP SOD1 SOX9
SPARC TBX2 TBX3 TIFAB TMIE TPRN TTC39C WHRN ZIC3
